Organism: Sus scrofa
Source: Gene Ontology annotations
Aspect: molecular function
Evidence codes: IEA electronic annotation

Genes annotated directly (1):
- JMJD7 (jumonji domain containing 7): enables, IEA

GO term: peptidyl-lysine 3-dioxygenase activity
Catalysis of the reaction: protein L-lysine + 2-oxoglutarate + O2 = protein 3-hydroxy-L-lysine + succinate + CO2.
Identifier: GO:0106155
Parent terms: is a 2-oxoglutarate-dependent dioxygenase activity; is a catalytic activity, acting on a protein
